Organism: Rattus norvegicus
Source: Gene Ontology annotations
Aspect: cellular component
Evidence codes: IBA biological aspect of ancestor; IEA electronic annotation; ISO sequence orthology; ISS sequence or structural similarity

Genes annotated directly (10):
- Acta1 (actin, alpha 1, skeletal muscle): is active in, IBA | located in, ISS; ISO
- Lmod1 (leiomodin 1): is active in, IBA
- Lmod2 (leiomodin 2): is active in, IBA
- Lmod3 (leiomodin 3): is active in, IBA | located in, IEA; ISO
- Tmod1 (tropomodulin 1): is active in, IBA | located in, ISO
- Tmod2 (tropomodulin 2): is active in, IBA
- Tmod3 (tropomodulin 3): located in, IEA; ISO
- Tmod4 (tropomodulin 4): is active in, IBA | located in, IEA; ISO
- Tnnt2 (troponin T2, cardiac type): located in, ISS; ISO
- Ttn (titin): located in, ISO

Further genes annotated to more specific terms (7):
Tnnc1, Tnnc2, Tnni1, Tnni2, Tnni3, Tnnt1, Tnnt3

GO term: striated muscle thin filament
Filaments formed of actin and associated proteins; attached to Z discs at either end of sarcomeres in myofibrils.
Identifier: GO:0005865
Parent terms: is a myofilament; part of actin cytoskeleton; part of sarcomere
Child terms with annotated genes: troponin complex (8)
